Curated Gene Ontology annotations of one organism
Evidence codes: NAS non-traceable author statement

extracellular region (cellular component, GO:0005576)
- D2IT41 (Pigment-dispersing hormone peptides): located in, NAS PMID:21192084

pigment granule transport (biological process, GO:0051904)
- D2IT41: involved in, NAS PMID:21192084

Organism: Eurydice pulchra
